Organism: Bos taurus
Source: Gene Ontology annotations
Aspect: biological process
Evidence codes: IBA biological aspect of ancestor

Genes annotated directly (1):
- NUDT14 (nudix hydrolase 14): involved in, IBA

Further genes annotated to more specific terms (177):
PFKM, PPAT, ATP5PO, ATP8, NPPB, PGAM2, PRPSAP1, PRPSAP2, NME4, RFK, LOC112447087, URAD, ATP6V1B1, GAPDHS, IMPDH1, GUCY1A2, AK5, ADCY7, ATP5MC1, PAPSS1, COX11, RAN, SULT1C3, ADCY5, GMPS,
ADCY9, UMPS, E1B959, NME9, ALDOB, PGK2, LOC132345191, NME6, PDE8B, ABCC6, NPR2, PRPS1L1, LOC132345003, PRPS1, MFN1, E1BA06, ENO3, NME5, ATP5MF, NME2, APRT, PGAM1, PDE2A, ATP5MC2, PAICS,
ATP5ME, PDE4A, GCK, G6PD, CTPS2, NME3, GART, PKLR, AK3, GDA, TGFB1, SLC25A13, NPPA, GPI, NUDT5, NT5E, LOC132343201, ATP6, PDE4C, GUCY2D, ATP6V1A, PFAS, PAPSS2, ADCY3, ENPP1,
UCKL1, ATP5PD, AMPD1, NME7, ALDOA, GTPBP1, ENPP3, DHODH, ATP5F1B, GUCY2C, PRPS2, HPRT1, VCP, GMPR2, CLPX, IMPDH2, ADK, ATP5F1E, CDA, UPP2, ATP1A2, PFKP, PKM, ATP6V1B2, ATP5F1C,
PGK1, A0AAA9S5Y6, ADCY10, LOC101906916, ATIC, PFKFB2, DPYD, CMPK1, ATP5MG, HK1, BPGM, UPB1, ENO2, DCK, NPPC, ATP5F1D, HK3, UCK2, AK2, ALDOC, AK4, AMPD3, ATP5MC3, MYH7, RAB23,
PDE8A, LRRK2, A0A3Q1M7G3, AMPD2, A0ABI0NZB8, CAD, UCK1, ATP5F1A, ADCY1, ADA, NT5C2, GUCY1A1, ADCY8, GUK1, NMNAT1, ATP5PB, ENO4, NUDT2, ADPGK, ADSS2, AK1, ADCY4, GUCY1B1, TPI1, UCP2,
ADSL, LOC788745, ENTPD5, GAPDH, NT5C1A, ENO1, NME1, CTPS1, HKDC1, NPR1, HK2, A0AAA9TPG3, A0A3Q1MQJ9, UPP1, NUDT18, PARP1, PDE9A, HINT1, ATP5PF, ADSS1, GUCY2F, ADCY2, AK9, PDE5A, PARG,
ADCY6, PFKL

GO term: ribose phosphate metabolic process
The chemical reactions and pathways involving ribose phosphate, any phosphorylated ribose sugar.
Identifier: GO:0019693
Synonyms: ribose phosphate metabolism
Parent terms: is a organophosphate metabolic process; is a carbohydrate derivative metabolic process
Child terms with annotated genes: ribonucleotide metabolic process (171); ribose phosphate biosynthetic process (106); 5-phosphoribose 1-diphosphate metabolic process (5)
